# MRPL47

Organism: Homo sapiens
Source: Harmonizome dataset Pathway Commons Protein-Protein Interactions
Set type: interacting protein
Association: protein-protein associations from low-throughput or high-throughput protein-protein interaction data
Measurement: association by data aggregation

mitochondrial ribosomal protein L47. Mammalian mitochondrial ribosomal proteins are encoded by nuclear genes and help in protein synthesis within the mitochondrion. Mitochondrial ribosomes (mitoribosomes) consist of a small 28S subunit and a large 39S subunit. They have an estimated 75% protein to rRNA composition compared to prokaryotic ribosomes, where this ratio is reversed. Another difference between mammalian mitoribosomes and prokaryotic ribosomes is that the latter contain a 5S rRNA. Among different species, the proteins comprising the mitoribosome differ greatly in sequence, and sometimes in biochemical properties, which prevents easy recognition by sequence homology. This gene encodes a 39S subunit protein. This gene is immediately adjacent to the gene for BAF complex 53 kDa subunit protein a (BAF53a), in a tail-to-tail orientation. Two transcript variants encoding different protein isoforms have been identified. [provided by RefSeq, Jul 2008] (NCBI Entrez Gene Database, 57129)

Genes (263):
MRRF, PUSL1, MRPL15, SLC25A5, POLDIP2, SUCLG2, TSR1, MRPS31, MRPL40, CLPTM1L, MRPL24, AGK, PMPCA, MRPL44, MRPS24, MRPS14, SUPV3L1, GTPBP10, LONP1, GLDC, SLC25A12, SLC25A3, TUFM, SLIRP, CLPX,
MRPL41, ATAD3A, UQCRFS1, PRDX4, MRPL4, COQ8A, MRPL55, OAT, PGAM5, MRPS11, DBT, MRPS34, MRPS27, ATP5F1A, DNAJA3, SUCLA2, MRPL11, SDHA, MRPL19, ALDH2, AIFM1, MTG1, MRPS23, ERLIN2, SSB,
SLC25A1, PDK3, MRPS17, NDUFA13, MRPL27, MRPL43, YME1L1, ZNF326, MRPL58, COX4I1, MRPL32, ME2, MRPL50, MRPS15, MRPL1, MATR3, GRSF1, HSPA1B, SLC25A18, RPUSD4, TOP1, CHCHD1, TFB1M, TRA2B, MRPL10,
PUS1, MRPL9, MRM1, MRPS9, RALY, AFG3L2, MRPS16, MCCC2, MRPL18, SLC25A11, UQCRC2, FARS2, SYNCRIP, FASTKD2, NDUFS8, PARS2, IGF2BP2, MRPS5, HNRNPDL, YBX1, RARS2, ACTA2, SHMT2, NOP2, MRPL22,
ALDH18A1, NGRN, LARP7, HNRNPF, ECI1, MRPL45, MRPL28, NDUFAF3, HNRNPH2, TARS2, AARS2, PRDX5, DDX5, TRMT10C, TEFM, NDUFV1, MCU, MALSU1, MRPL51, ATP5MG, HNRNPUL2, MRPS7, SLC25A13, MRPL37, METTL17,
ERAL1, TFAM, OXA1L, TWNK, MRPS18A, NSUN4, ABCB7, CPT2, PRORP, RSL1D1, TIMM21, IGF2BP1, ACAD9, ETFA, MRPL21, HSPA9, HDHD5, UQCRC1, ISCA1, MRPL12, ATP5F1B, NDUFS3, MRPS35, RPUSD3, MRPL39,
RRP12, ALDH1L2, HNRNPA1, HK1, DHX9, FASTKD1, MRPL3, TMLHE, MRPS30, PABPC1, MRPL17, NOP58, NDUFS2, DLD, MRPL49, MRPS28, MRPL46, NOA1, MRPS18B, HADHA, AP2M1, ECH1, AASS, NIPSNAP1, RCC1L,
VARS2, MRPS6, DAP3, MRM3, DDX21, TRUB2, NME4, HNRNPR, ZFR, HSPD1, LAMTOR3, HNRNPAB, ACOT9, ATP5PD, MRPS25, LETM1, LARP1, RBFA, MTPAP, SARS2, MRPL14, UBC, SSBP1, LRPPRC, PTCD1,
MMAB, DHX30, MRPL16, ATAD3B, ATP5PB, PTCD3, VDAC3, MRPL13, THNSL1, FLAD1, SLC25A6, MCAT, NOP56, MTIF2, SUCLG1, SFXN1, MRPS26, HSD17B10, PHB2, MTRES1, MRPS10, GADD45GIP1, HNRNPA0, ALDH1B1, MMUT,
PYCR2, MRPS21, PHB1, DKC1, IGF2BP3, VDAC1, PNPT1, YARS2, MRPS22, MRPL2, MRPL54, POP1, YBX3, MRPS2, STOML2, NDUFA9, ACADVL, POLRMT, MOV10, KARS1, RBMX, C1QBP, ILF3, SLC25A4, FBL,
MRPL48, NDUFS1, GRPEL1, SLC25A10, HARS2, PCCB, FAM120A, IMMT, MRPL20, GLUD1, DDX28, PMPCB, ATP5F1C

Link: http://www.ncbi.nlm.nih.gov/gene/57129
